# BARHL1 (BarH like homeobox 1)

Organism: Homo sapiens
Source: ChEA3 tissue library, heart
Content: genes co-expressed with the factor in samples of this tissue

Co-expressed genes (300):
AC006499.2 RP11-480G3.1 AC004866.3 RP11-432I13.6 MTND3P16 RP11-447E20.1 RP11-216F5.1 RP11-10G15.4 NDUFB1P1 LCE2D RP11-484D4.3 RP11-480D4.5 C1orf185 PIGQP1 RBISP2 CH507-254M2.4 RP11-438N5.4 AF146191.6 RP11-140C5.3 RP11-85D18.1 PDCL3P1 RP11-481A20.4 DPRXP5 RP11-707O23.5 RP11-676B18.2
AC013442.1 ZNF519P4 CDY7P SPINT5P RP11-19P22.7 RP11-718L23.1 RP11-20I6.1 MTND4LP24 RP11-399N22.3 SPTLC1P2 OR4F21 RP11-129O7.2 CTA-298G8.2 AC090625.1 SULT1C2P2 RP11-290L1.6 TOMM20P3 SEPTIN2P1 RP11-794P6.2 RP5-1055C14.6 MRPS10P2 LIN28AP1 RP11-60C6.3 RP11-6C10.1 RP11-214N16.2
TRBVA RP11-428O23.1 RP11-479G22.7 TRBV7-6 HIF1AP1 RP11-402L5.2 RP4-630J13.1 BPIFA2 TUBBP8 RP11-3B7.7 YAP1P2 RP4-655L22.4 RP11-812E19.9 RP1-169I5.4 HLA-Z PHF2P2 CT45A7 RP11-564A8.8 RP5-837M10.1 UBL5P2 TRAJ23 ATP6V1G1P6 OR7E148P AC021021.1 DDX18P6
AC006499.6 ATP5MC1P8 AC074338.5 PFN1P9 RP11-234P3.2 OR13D2P KRT18P27 RP11-453D16.1 RP11-554D14.3 RP1-154J13.2 RP1-272E8.2 TEX28 RP11-747H12.4 RPSAP59 VTI1BP4 AC005033.6 RP11-116O11.2 BX682235.1 RP11-56L13.4 RP11-243J16.8 E2F6P4 ABITRAMP1 RP11-402P6.3 RP11-402P6.4 PGAM1P13
RP11-336N8.1 RP4-591B8.3 AC006499.5 RPL7P39 KB-1073A2.1 MTATP6P21 AC006499.1 OR52E8 RP11-375N15.1 ZFP64P1 AC016696.1 RP11-368J21.4 FNDC3CP RP11-399L7.3 RP11-221H10.1 OR10J4 XTBD1P3 SIGLEC29P RP11-586K12.5 ATP5MFP1 OPN1LW CTD-2509G16.3 OR2L3 RP11-15E18.3 AGGF1P9
PRSS3P1 FXYD6P1 PYDC2 RP11-782E2.2 SUMO2P2 NFU1P2 RP11-550I15.1 YBX1P8 AC006499.3 RPL31P47 OR9L1P VN1R92P RP11-25J3.2 RP11-1281K21.9 RP11-501H19.2 RP11-456A14.1 RP11-121C1.1 BOD1P1 RP11-702M1.2 OR13C8 RP11-70K10.2 TRAV4 RP11-864G5.8 RP11-278L15.4 RP11-315O8.1
ANKRD60 KRTAP2-4 MICG RP1-188K17.2 PLA2G12AP2 RP11-693I21.1 PRAMEF18 RP11-217F16.1 RP11-1094M14.1 GARS1P1 OR13F1 EIF4EBP2P3 RAD23BP3 IGHV3-36 SUMO2P12 CHCHD2P7 NTF6A AC093084.1 RP11-432M8.3 RP11-420H19.1 FGFR3P6 RP11-593P24.4 CEACAMP8 AC006328.1 AC012005.2
SMCO4P1 IGKV2OR2-7 IGKV2OR2-7D RP3-347M6.3 OR7A1P GUSBP10 C7orf33 CYP2C56P AC009892.9 OR2X1P KB-288A10.19 RPL31P41 SERPINB8P1 OR2B4P RP11-483E23.7 ZNF70P1 UGT1A2P OR4G2P REG1CP RPL31P13 CTD-3105H18.5 KRTAP27-1 PYY3 OR9I1 AF238378.7
SMIM11P1 DPRXP7 FAM231A KB-1125A3.13 AC010975.2 AC068042.1 IGKV1OR2-6 RP11-723C11.2 RP11-263C16.2 RP11-1H8.6 TRBJ1-5 NMNAT1P2 RPL12P23 LL22NC03-23C6.12 LL22NC03-30E12.11 OR13C4 RP11-432L12.1 KRT84 AF146191.1 ARL2BPP6 RP11-598D12.5 RP11-866E20.1 FRG2JP RBBP4P6 RP13-977E11.1
MTCO1P43 C11orf98P1 ZNF736P7Y RP11-291H24.1 USP12PX AC063976.2 FAM90A5 OR5F1 COX6B1P1 DHFRP2 OR4F8P AK6P1 AC002069.6 OR4A17P OR10T1P SLC2AXP1 CLUHP8 FTLP18 KRTAP19-4 OR4C12 OR8I2 OR9M1P RARRES2P7 RP1-101K10.4 RP11-23B5.2
RP11-497J7.1 RP11-651H2.1 RP11-767C6.1 RP11-822E23.5 RP11-960H2.1 RPS28P1 GRPEL2P2 SALL4P2 OSBPL9P3 RP11-665E10.3 RP11-101P17.14 RP11-89A16.1 DUSP12P1 RP11-573C10.1 IGKV1D-43 TRAJ24 RP11-447G11.1 LSP1P1 RP11-638D14.1 HSPA8P13 IGLCOR22-1 KRTAP19-3 RPS17P17 OR5B19P RP11-759A9.2
OR4K4P RBMY2XP Z84721.4 WBP1LP5 RP11-192I24.1 NOTCH2P1 RCC2P5 RPL21P24 RP11-696N14.3 OR1D4 RP11-468N14.10 DEFB130A RP11-1236K1.1 TOMM22P6 CTD-2127O16.2 MC3R OR6C74 DUX4L31 HMGB3P23 RP11-814M22.2 CT47A10 CT47A2 CT47A3 CT47A4 CT47A5
